Compound: PD119539
Species: Homo sapiens
Database: Probes & Drugs

Targets (4):
- MMP9 (matrix metallopeptidase 9): biochemical pActivity 7.05
- MMP8 (matrix metallopeptidase 8): biochemical pActivity 7.3
- TIMP3 (TIMP metallopeptidase inhibitor 3): biochemical pActivity 5.58
- MMP3 (matrix metallopeptidase 3): biochemical pActivity 5.58
